GO term: glycine:2-oxoglutarate transaminase activity
Species: Bos taurus
Database: Gene Ontology annotations
Description: Catalysis of the reaction: glycine + 2-oxoglutarate = glyoxylate + L-glutamate.
Identifier: GO:0047958
Synonyms: glutamate-glyoxylate transaminase activity; glycine:2-oxoglutarate aminotransferase activity; L-glutamate:glyoxylate aminotransferase activity
Parent terms: is a amino acid transaminase activity
Aspect: molecular function
Evidence codes: IEA electronic annotation; ISS sequence or structural similarity

Genes annotated directly (2):
- A0AAA9S9L4: enables, IEA
- AADAT (aminoadipate aminotransferase): enables, IEA; ISS
